tolazamide
Homo sapiens, DSigDB

Evidence: PubChem bioassay activity

Targets (6):
- DRD2 (dopamine receptor D2)
- EHMT2 (euchromatic histone lysine methyltransferase 2): Potency 11.2202 uM; Potency 39.8107 uM
- ESR1 (estrogen receptor 1): Potency 30.6379 uM
- GLS (glutaminase): Potency 10.0 uM
- MAP1LC3A (microtubule associated protein 1 light chain 3 alpha)
- MPI (mannose phosphate isomerase)
